Organism: Homo sapiens
Source: Human Phenotype Ontology gene annotations

Genes with this phenotype in their diseases (4):
- CC2D2A (coiled-coil and C2 domain containing 2A): retinitis pigmentosa 93 (OMIM:619845, 1/3)
- KCNJ13 (potassium inwardly rectifying channel subfamily J member 13): snowflake vitreoretinal degeneration (OMIM:193230)
- NMNAT1 (nicotinamide nucleotide adenylyltransferase 1): Leber congenital amaurosis 9 (OMIM:608553, 8/8)
- TUB (TUB bipartite transcription factor): retinal dystrophy and obesity (OMIM:616188, 1/1)

Phenotype: Retinal dots
Yellow, white or grayish lesions in the retina that are well-defined/distinct, individual and mostly uniform in size.
Identifier: HP:0032027
Parent terms: is a Yellow/white retinal lesion
